Organism: Homo sapiens
Source: miEAA, NPInter mature

microRNAs (6):
hsa-miR-3129-5p, hsa-miR-199a-5p, hsa-miR-144-3p, hsa-miR-3681-3p, hsa-miR-216a-3p, hsa-miR-199b-5p

microRNA set: LRRC37A17P
